# Chloride Transmembrane Transport (GO:1902476)

Organism: Homo sapiens
Source: Enrichr library GO Biological Process 2026
Set type: genes annotated to a Gene Ontology biological process
Resource: http://www.geneontology.org/

Genes (68):
- GABRB2 (gamma-aminobutyric acid type A receptor subunit beta2)
- SLC1A3 (solute carrier family 1 member 3)
- SLC5A1 (solute carrier family 5 member 1)
- BEST3 (bestrophin 3)
- SLC12A2 (solute carrier family 12 member 2)
- GLRA3 (glycine receptor alpha 3)
- SLC26A3 (solute carrier family 26 member 3)
- GABRD (gamma-aminobutyric acid type A receptor subunit delta)
- GABRG2 (gamma-aminobutyric acid type A receptor subunit gamma2)
- GABRG3 (gamma-aminobutyric acid type A receptor subunit gamma3)
- CLCN7 (Cl-/H+ antiporter 7)
- GABRA5 (gamma-aminobutyric acid type A receptor subunit alpha5)
- SLC4A1 (solute carrier family 4 member 1 (Diego blood group))
- SLC12A6 (solute carrier family 12 member 6)
- GABRB3 (gamma-aminobutyric acid type A receptor subunit beta3)
- CLCN1 (chloride voltage-gated channel 1)
- GABRP (gamma-aminobutyric acid type A receptor subunit pi)
- GABRA1 (gamma-aminobutyric acid type A receptor subunit alpha1)
- BEST1 (bestrophin 1)
- GLRA1 (glycine receptor alpha 1)
- SLC26A1 (solute carrier family 26 member 1)
- SLC12A1 (solute carrier family 12 member 1)
- ANO8 (anoctamin 8)
- GABRA3 (gamma-aminobutyric acid type A receptor subunit alpha3)
- KCNK1 (potassium two pore domain channel subfamily K member 1)
- BEST4 (bestrophin 4)
- KCNK2 (potassium two pore domain channel subfamily K member 2)
- GABRG1 (gamma-aminobutyric acid type A receptor subunit gamma1)
- SLC26A7 (solute carrier family 26 member 7)
- GABRA4 (gamma-aminobutyric acid type A receptor subunit alpha4)
- SLC26A9 (solute carrier family 26 member 9)
- GABRQ (gamma-aminobutyric acid type A receptor subunit theta)
- ANO10 (anoctamin 10)
- LRRC8A (leucine rich repeat containing 8 VRAC subunit A)
- ANO1 (anoctamin 1)
- GABRB1 (gamma-aminobutyric acid type A receptor subunit beta1)
- ANO4 (anoctamin 4)
- CFTR (CF transmembrane conductance regulator)
- GABRA2 (gamma-aminobutyric acid type A receptor subunit alpha2)
- GABRA6 (gamma-aminobutyric acid type A receptor subunit alpha6)
- GLRA2 (glycine receptor alpha 2)
- GABRR2 (gamma-aminobutyric acid type A receptor subunit rho2)
- SLC26A5 (solute carrier family 26 member 5)
- SLC12A7 (solute carrier family 12 member 7)
- ANO6 (anoctamin 6)
- SLC12A4 (solute carrier family 12 member 4)
- SLC26A4 (solute carrier family 26 member 4)
- ANO2 (anoctamin 2)
- SLC12A5 (solute carrier family 12 member 5)
- SLC1A1 (solute carrier family 1 member 1)
- GABRR3 (gamma-aminobutyric acid type A receptor subunit rho3)
- SLC1A7 (solute carrier family 1 member 7)
- SLC26A6 (solute carrier family 26 member 6)
- BEST2 (bestrophin 2)
- SLC26A11 (solute carrier family 26 member 11)
- ANO5 (anoctamin 5)
- ANO9 (anoctamin 9)
- GLRB (glycine receptor beta)
- SLC26A2 (solute carrier family 26 member 2)
- SLC26A8 (solute carrier family 26 member 8)
- GABRR1 (gamma-aminobutyric acid type A receptor subunit rho1)
- APOL1 (apolipoprotein L1)
- SLC6A1 (solute carrier family 6 member 1)
- GABRE (gamma-aminobutyric acid type A receptor subunit epsilon)
- SLC4A8 (solute carrier family 4 member 8)
- SLC12A3 (solute carrier family 12 member 3)
- CLCN3 (Cl-/H+ antiporter 3)
- ANO7 (anoctamin 7)
